# Skf-77434

Organism: Homo sapiens
Source: DSigDB
Evidence: ChEMBL activity

Targets (2):
- DRD1 (dopamine receptor D1): Potency 100.0 nM
- EHMT2 (euchromatic histone lysine methyltransferase 2): Potency 10000.0 nM
